lymphocyte differentiation
Rattus norvegicus, Gene Ontology annotations

The process in which a relatively unspecialized precursor cell acquires specialized features of a lymphocyte. A lymphocyte is a leukocyte commonly found in the blood and lymph that has the characteristics of a large nucleus, a neutral staining cytoplasm, and prominent heterochromatin.

Identifier: GO:0030098
Synonyms: lymphocyte cell differentiation; lymphocytic blood cell differentiation
Parent terms: is a lymphocyte activation; is a mononuclear cell differentiation
Child terms with annotated genes: natural killer cell differentiation (23); B cell differentiation (134); T cell differentiation (207)
Aspect: biological process
Further genes annotated only to more specific terms: 302
Evidence codes: IBA biological aspect of ancestor; IEA electronic annotation; ISO sequence orthology

Genes annotated directly (6):
- Ikzf1 (IKAROS family zinc finger 1): involved in, IEA; ISO
- Relb (RELB proto-oncogene, NF-kB subunit): involved in, IEA; ISO
- Ly6d (lymphocyte antigen 6 family member D): involved in, IEA; IBA; ISO
- Irf9 (interferon regulatory factor 9): involved in, IEA
- Irf4 (interferon regulatory factor 4): involved in, IEA
- Irf8 (interferon regulatory factor 8): involved in, IEA

Genes annotated directly: acts upstream of or within, ISO (7):
Cbfb Flt3 Flt3lg Prkdc Spi1 Tcf3 Tox
